Gene set: Enterovirus B 1B(VP2)
Species: Homo sapiens
Database: Enrichr library Virus-Host PPI P-HIPSTer 2020
Set type: human proteins that interact, or are predicted to interact, with a virus or viral protein
Resource: http://phipster.org/

Genes (42):
- APP (amyloid beta precursor protein)
- B2M (beta-2-microglobulin)
- C1S (complement C1s)
- C2 (complement C2)
- C4BPA (complement component 4 binding protein alpha)
- CD46 (CD46 molecule)
- CD55 (CD55 molecule (Cromer blood group))
- CFB (complement factor B)
- CFH (complement factor H)
- CFHR4 (complement factor H related 4)
- CFHR5 (complement factor H related 5)
- CSMD1 (CUB and Sushi multiple domains 1)
- CSMD2 (CUB and Sushi multiple domains 2)
- CSMD3 (CUB and Sushi multiple domains 3)
- CSNK2A1 (casein kinase 2 alpha 1)
- ELAVL1 (ELAV like RNA binding protein 1)
- FN1 (fibronectin 1)
- GRB2 (growth factor receptor bound protein 2)
- ICAM1 (intercellular adhesion molecule 1)
- MASP2 (MBL associated serine protease 2)
- MDM2 (MDM2 proto-oncogene)
- NOTCH1 (notch receptor 1)
- NPM1 (nucleophosmin 1)
- SELE (selectin E)
- SELL (selectin L)
- SELP (selectin P)
- SEZ6L (seizure related 6 homolog like)
- SEZ6L2 (seizure related 6 homolog like 2)
- SFN (stratifin)
- SRC (SRC proto-oncogene, non-receptor tyrosine kinase)
- STAT1 (signal transducer and activator of transcription 1)
- STAT3 (signal transducer and activator of transcription 3)
- SUSD4 (sushi domain containing 4)
- SVEP1 (sushi, von Willebrand factor type A, EGF and pentraxin domain containing 1)
- VCAM1 (vascular cell adhesion molecule 1)
- VHL (von Hippel-Lindau tumor suppressor)
- YWHAB (tyrosine 3-monooxygenase/tryptophan 5-monooxygenase activation protein beta)
- YWHAE (tyrosine 3-monooxygenase/tryptophan 5-monooxygenase activation protein epsilon)
- YWHAG (tyrosine 3-monooxygenase/tryptophan 5-monooxygenase activation protein gamma)
- YWHAH (tyrosine 3-monooxygenase/tryptophan 5-monooxygenase activation protein eta)
- YWHAQ (tyrosine 3-monooxygenase/tryptophan 5-monooxygenase activation protein theta)
- YWHAZ (tyrosine 3-monooxygenase/tryptophan 5-monooxygenase activation protein zeta)
